ZNF605 (zinc finger protein 605)
Homo sapiens, ChEA3 tissue library, endocrine glands

Content: genes co-expressed with the factor in samples of this tissue

Co-expressed genes (300):
ZNF891, SLC25A45, SPAAR, FILIP1, SLC19A3, ANKRD18CP, ROCK1P1, GANC, C2orf92, KCNG4, KCNB1, METTL15, AC129778.2, NEGR1, PKD2L2, PIGBOS1, SLC2A4, RRN3P1, RP11-58E21.1, H2BC1, PIGL, AC093642.5, MTCYBP18, RP11-726G1.1, DMAC2L,
EMP2, SUZ12P1, NFATC3, CCDC180, CATSPER2, ART4, CCNB3P1, UBE2Q2P2, ZSCAN5A, TPTE2P1, POU2AF1, SAMD3, ZMYND10, ZNF273, ZNF813, DLEU1, ANKS1B, RP11-484L7.1, ATG9B, P2RX3, RP1-283E3.4, WHAMMP3, CHST12, MACC1, RP11-270M14.1,
ZC3H6, BMS1P2, ZNF573, GRIN2A, C12orf60, CHEK2, TMEM213, OR6M3P, RBM22P2, VRK3, DEPDC4, TADA2A, KIF27, SLC35E3, TPTE2P6, FZD3, TRAJ54, DCDC1, ALDH16A1, SNUPN, RP11-451G4.2, RASGEF1B, INCA1, SMCP, GTF2IRD2,
LRRC77P, OPRD1, IKZF3, MRLN, ZNF550, FUT4, RP11-324H7.1, PMM2, DNASE1, NSUN6, HAUS5, ZNF774, OSBPL6, RP11-440I14.4, C10orf67, RHEX, GTF2H2C, CCDC200, ZNG1E, PRAMEF31P, IQCF4P, RP11-513O17.1, SPG7, ZNF154, SLC71A3P,
POLR1HASP, ZNF283, FER1L5, SLC25A33, HSD17B13, SBF2, ST3GAL2, ZNF141, ST8SIA1, OR5AH1P, OR5AK2, MRPS31P5, HMGB1P5, LIN28A, TSLIG3C, ATP8A2P1, CSF2RA, ANKFN1, RP11-574K11.31, ZNF383, RP11-551L14.4, CYP4A26P, CCDC144BP, GABPB2, ZNF320,
L3MBTL1, PTH2, USP9YP3, IFT38, BEND2, OR5H8, RP11-848P1.9, SYCP3, AC003958.1, KRT41P, SLC25A51P1, CEP164P1, SMIM26, TNFRSF17, CTD-2521M24.4, MYL6B, MRPS17P1, VN1R33P, RP11-231I13.2, ANKRD62, RP11-252A24.2, CLCP1, SUGT1, ANKRD20A3P, AC005042.3,
GPM6A, OR5AC4P, GNRHR2, OR7E101P, CPM, PHACTR1, FGFR3P5, TEX9, GBP6, RPLP0P2, TRIM72, AKAP5, MTRNR2L7, ZNF726, COX7A2L, SYNPO2L, AC010086.1, RPSAP48, CNKSR3, ZNF660, GEMIN6, RP11-746M1.2, AKAP4, GDPGP1, INTS3,
OR7E156P, ZNF26, TMEM120B, FAM234B, RNF168, ZIC1, ZNF284, AL353898.1, NCALD, NIM1K, DNAAF4, POLN, DHODH, MISFA, PPM1K, RPSAP65, RNASE12, ZNF519, ZNF462, PRKY, C4orf36, TMEM17, TRAJ53, KCNN3, HS3ST1,
ADAM5, AP4B1, CH17-472G23.2, RP11-265D19.6, RP11-408E5.4, CD3G, NOS2P4, RP11-505K9.4, RP13-210D15.9, OR10G2, ASB18, CTD-2302A16.2, RP11-307F22.2, DTWD2, SLC25A24P2, SCN9A, BRI3BP, TMED11P, MINDY2, USP8, CTB-161M19.2, DRC8, GFOD3P, ATXN3L, OR2A1,
GPR65, GRIFIN, LMOD3, EPB41L4A, MYOG, IL2RA, ZNF713, BMS1P7, ZNF385C, RP11-928F19.3, OR2A25, ZNF302, FUT2BP, ZNF518A, RPL23AP51, AC008132.13, RPS6KA5, SP100, DIS3L, NFATC2IP, LILRA5, SENP7, MANEAL, RP11-352E6.2, ZNF544,
SNCAIP, RP11-763B22.3, GS1-600G8.4, MLANA, RBMY1A1, WIPF3, DMGDH, RP5-994D16.11, AK9, HMGN2P38, HMGB1P35, TMEM231, DMC1, PABIR3, CTB-56J15.1, RP11-481L19.3, MOV10L1, LY6L, NAALADL2, RP11-645C24.4, XAGE5, INPP5B, DUXAP4, ADGRD2, FRRS1L,
TAMM41, KLF17, PDZK1, RP11-131M6.1, FTCDNL1, RP11-113D6.10, RP11-353N4.5, ADAMTS7P4, TUBA3E, QTGAL, KAT7, PTCHD1, SLC52A1, SLC18B1, NOP16, MYOD1, KIF6, RP11-368M16.7, TVP23C, CABP2, CETN1, BCL2L15, PFN1P4, RPL21P10, TPTEP1
